Panel: Hypertrichosis syndromes
Species: Homo sapiens
Database: PanelApp Australia gene panels (green: diagnostic grade; amber: borderline; red: low evidence)
Description: This panel was developed and is maintained by VCGS.
Parent terms: is a Dysmorphic and congenital abnormality syndromes

Genes on the panel (29):
- AFF3 (ALF transcription elongation factor 3): green, (monoallelic; KINSSHIP syndrome, MIM# 619297) PMID:31388108 PMID:33961779
- AFF4 (ALF transcription elongation factor 4): green, (monoallelic; CHOPS syndrome, MIM#616368; MONDO:0014609) PMID:25730767 PMID:33248856
- ARID1A (AT-rich interaction domain 1A): green, (unknown)
- ARID1B (AT-rich interaction domain 1B): green, (unknown)
- ARID2 (AT-rich interaction domain 2): green, (monoallelic; Coffin-Siris syndrome 6, MIM# 617808) PMID:26238514 PMID:30838730
- BRD4 (bromodomain containing 4): green, (monoallelic; Cornelia de Lange syndrome 6, MIM# 620568) PMID:29379197 PMID:30302754
- DCAF15 (DDB1 and CUL4 associated factor 15): amber, (biallelic; Cornelia de Lange syndrome, MONDO:0016033, DCAF15-related)
- FGF5 (fibroblast growth factor 5): green, (biallelic; Hypertrichosis) PMID:24989505
- HDAC8 (histone deacetylase 8): green, (x-linked; Cornelia de Lange syndrome 5, MIM# 300882) PMID:30614194 PMID:24403048
- KCNN3 (potassium calcium-activated channel subfamily N member 3): green, (monoallelic; Zimmermann-Laband syndrome 3 MIM#618658) PMID:34907639
- KDM6A (lysine demethylase 6A): green, (unknown)
- KMT2A (lysine methyltransferase 2A): green, (monoallelic; Wiedemann-Steiner syndrome, MIM# 605130 AD)
- KMT2D (lysine methyltransferase 2D): green, (unknown)
- NIPBL (NIPBL cohesin loading factor): green, (unknown)
- PHF6 (PHD finger protein 6): green, (unknown)
- PUF60 (poly(U) binding splicing factor 60): green, (unknown)
- RAD21 (RAD21 cohesin complex component): green, (monoallelic; Cornelia de Lange syndrome 4, MIM # 614701) PMID:22633399 PMID:32193685
- RPS23 (ribosomal protein S23): amber, (monoallelic; Brachycephaly, trichomegaly, and developmental delay, MIM# 617412) PMID:28257692
- SETBP1 (SET binding protein 1): green, (unknown)
- SETD5 (SET domain containing 5): green, (monoallelic; Intellectual disability, autosomal dominant 23 (MIM # 615761)) PMID:29484850
- SLC25A24 (solute carrier family 25 member 24): green, (unknown)
- SMARCA4 (SWI/SNF related BAF chromatin remodeling complex subunit ATPase 4): green, (unknown)
- SMARCB1 (SWI/SNF related BAF chromatin remodeling complex subunit B1): green, (unknown)
- SMARCE1 (SWI/SNF related BAF chromatin remodeling complex subunit E1): green, (monoallelic; Coffin-Siris syndrome 5, MIM# 616938) PMID:22426308 PMID:23906836
- SMC1A (structural maintenance of chromosomes 1A): green, (x-linked; Cornelia de Lange syndrome 2, MIM# 300590) PMID:17273969 PMID:22106055
- SMC3 (structural maintenance of chromosomes 3): green, (unknown)
- SURF1 (SURF1 cytochrome c oxidase assembly factor): green, (unknown)
- TMEM94 (transmembrane protein 94): green, (biallelic; OMIM# 618316 INTELLECTUAL DEVELOPMENTAL DISORDER WITH CARDIAC DEFECTS AND DYSMORPHIC FACIES; IDDCDF) PMID:30526868
- WAC (WW domain containing adaptor with coiled-coil): green, (unknown)
